Organism: Bos taurus
Source: Gene Ontology annotations
Aspect: molecular function
Evidence codes: IBA biological aspect of ancestor; IEA electronic annotation; ISS sequence or structural similarity

Genes annotated directly (2):
- SLC19A1 (solute carrier family 19 member 1): enables, IEA
- STING1 (stimulator of interferon response cGAMP interactor 1): enables, IEA; ISS; IBA

GO term: 2',3'-cyclic GMP-AMP binding
Binding to 2',3' cyclic GMP-AMP (cGAMP) nucleotide, a cyclic purine dinucleotide that consists of AMP and GMP units cyclized via 2',5' and 3',5' linkages.
Identifier: GO:0061507
Synonyms: 2',3' cGAMP binding; 2',3' cyclic GAMP binding; 2',3'-cGAMP binding; 2',3'-cyclic GAMP binding; 2',5-3',5'-cyclic GMP-AMP binding; c[G(2',5')pA(3',5')p] binding
Parent terms: is a adenyl ribonucleotide binding; is a guanyl ribonucleotide binding; is a anion binding; is a cyclic GMP-AMP binding
